Organism: Caenorhabditis elegans
Source: Gene Ontology annotations
Aspect: cellular component
Evidence codes: IBA biological aspect of ancestor; IEA electronic annotation; NAS non-traceable author statement

Genes annotated directly (2):
- hpr-9: part of, NAS PMID:12445383; IEA; IBA
- mrt-2: part of, NAS PMID:12445383; IBA

GO term: checkpoint clamp complex
Conserved heterotrimeric complex of PCNA-like proteins that is loaded onto DNA at sites of DNA damage.
Identifier: GO:0030896
Synonyms: CCC; Rad9-Hus1-Rad1 (9-1-1) clamp complex
Parent terms: is a nuclear protein-containing complex; part of condensed nuclear chromosome
